# regulation of CD8-positive, alpha-beta cytotoxic T cell extravasation

Organism: Mus musculus
Source: Gene Ontology annotations
Aspect: biological process
Evidence codes: IGI genetic interaction

Any process that modulates the frequency, rate or extent of CD8-positive, alpha-beta cytotoxic T cell extravasation.

Genes annotated directly (1):
- Ripk3 (receptor-interacting serine-threonine kinase 3): involved in, IGI with Fadd PMID:21876153

Further genes annotated to more specific terms (1):
Fadd

Identifier: GO:2000452
Parent terms: is a regulation of CD8-positive, alpha-beta T cell extravasation
Regulates: regulates CD8-positive, alpha-beta cytotoxic T cell extravasation
Child terms with annotated genes: positive regulation of CD8-positive, alpha-beta cytotoxic T cell extravasation (1)
